Organism: Homo sapiens
Source: miEAA, miRBase Seed family mature

microRNAs (1):
hsa-miR-548m

microRNA set: AAAGGUA
